# snRNA binding

Organism: Drosophila melanogaster
Source: Gene Ontology annotations
Aspect: molecular function
Evidence codes: IBA biological aspect of ancestor; IDA direct assay; IEA electronic annotation; ISS sequence or structural similarity

Binding to a small nuclear RNA (snRNA).

Genes annotated directly (4):
- Prp8 (pre-mRNA processing factor 8): enables, ISS
- bin3 (bicoid-interacting protein 3): enables, IDA PMID:21262214; IBA
- Hexim (Hexamethylene bisacetamide inducible): enables, IEA
- CG1239 (uncharacterized protein): enables, IBA

Further genes annotated to more specific terms (33):
- snRNA:U6:96Ac (small nuclear RNA U6 at 96A c)
- scaRNA:MeU2-C41 (small Cajal body-specific RNA : MeU2-C41)
- snRNA:U4:25F (small nuclear RNA U4 at 25F)
- snRNA:U4:38AB (small nuclear RNA U4 at 38AB)
- CG17768 (uncharacterized protein)
- CG14641 (uncharacterized protein)
- scaRNA:PsiU2-38.40.42 (small Cajal body-specific RNA : PsiU2-38.40.42)
- CG44249 (uncharacterized protein)
- Sf3b3 (Splicing factor 3b subunit 3)
- snRNA:U6:96Aa (small nuclear RNA U6 at 96A a)
- snRNP-U1-C (small ribonucleoprotein particle U1 subunit C)
- snRNA:U4:39B (small nuclear RNA U4 at 39B)
- Snup (Snurportin)
- Lsm10 (Lsm10)
- snRNP-U1-70K (small ribonucleoprotein particle U1 subunit 70K)
- scaRNA:PsiU2-55 (small Cajal body-specific RNA : PsiU2-55)
- CG10418 (uncharacterized protein)
- scaRNA:PsiU6-40 (small Cajal body-specific RNA : PsiU6-40)
- U2A (U2A)
- scaRNA:MeU4-A65 (small Cajal body-specific RNA : MeU4-A65)
- snf (sans fille)
- scaRNA:MeU2-C28 (small Cajal body-specific RNA : MeU2-C28)
- Lsm11 (Lsm11)
- snRNA:U6atac (small nuclear RNA U6atac)
- snRNA:U6:96Ab (small nuclear RNA U6 at 96A b)
- msk (moleskin)
- scaRNA:PsiU2-35.45 (small Cajal body-specific RNA : PsiU2-35.45)
- scaRNA:MeU2-48 (small Cajal body-specific RNA : MeU2-48)
- U4-U6-60K (U4-U6 small nuclear riboprotein factor 60K)
- Larp7 (La related protein 7)
- CG4849 (uncharacterized protein)
- snRNA:U4atac (small nuclear RNA U4atac)
- scaRNA:PsiU1-6 (small Cajal body-specific RNA : PsiU1-6)

Identifier: GO:0017069
Synonyms: small nuclear RNA binding
Parent terms: is a RNA binding
Child terms with annotated genes: U6 snRNA binding (8); snRNA modification guide activity (9); U1 snRNA binding (5); U2 snRNA binding (6); U4 snRNA binding (6); U4atac snRNA binding (1); U5 snRNA binding (2); U6atac snRNA binding (1); U12 snRNA binding (1); snRNA stem-loop binding (1); U7 snRNA binding (2); 7SK snRNA binding (2)
